Transcription factor: TCF21 (transcription factor 21)
Species: Homo sapiens
Database: ChEA3, Enrichr query co-occurrence library
Content: the 300 genes that most often appear with the factor in gene lists submitted for enrichment analysis

Co-occurring genes (298):
CXCL10, DCN, PDGFRA, MFAP4, CXCL12, DLEC1, CCN2, COL3A1, LUM, EGR1, COL1A2, MGP, CAVIN2, TIMP3, COL1A1, TINAGL1, OGN, SPARC, DDR2, FMO4, NR2F2, OSER1, IGFBP5, ACTA2, KLF4,
TGFBR3, EFEMP1, FOS, PLPP3, IGFBP3, EDNRB, CRISPLD2, AKAP12, COL6A3, ITGA8, TBX3, CDH11, SFRP1, TGFBI, FBN1, MYLK, CYP1B1, DPT, MEIS1, SPARCL1, IGF1, VCAM1, SERPING1, PXDN, CAV1,
BGN, THBS1, OLFML3, COL14A1, COL4A1, TAGLN, FBLN5, PDGFRB, POSTN, NPRL3, ADAMTS1, FOXF1, SGK1, TMEM100, CPA4, MAFB, CCL2, MYL9, SNAI2, LOX, FN1, PXMP2, LPAR1, BMP4, ARID4A,
EPAS1, SVEP1, TEK, PLAT, TBX2, THBD, SULF1, MMP2, NR2F1, COL5A2, SLIT2, VIM, COL6A2, MAMDC2, GPX3, PRELP, ID3, IGFBP6, CCN1, SERPINE2, GATA6, WT1, CFH, COL15A1, HPGD,
FBLN1, GUCY1A1, AQP1, F2R, MEIS2, ALDH1A2, PTGIS, TNC, RHOJ, NID1, GSN, LPL, ATF3, VCAN, LTBP4, C3, GHR, COLEC11, LHFPL6, COL12A1, DPYSL2, COL4A2, CCND1, ID1, PTP4A3,
TNS1, COL5A1, JUN, LAMA2, ZFPM2, SMIM29, SOX17, GATA3, COL6A1, HAND2, SLIT1, DUSP12, DES, TGM2, RARRES2, SOCS3, LGALS1, PTPRB, GAS1, KRT18, BHLHE40, CLU, ALDH1A1, EMP1, ISLR,
RGS2, DPP4, TM4SF1, RBMS3, ZEB2, GNG11, TGFB2, PDK4, CEBPD, PCOLCE, KLF2, CXCL14, CDKN1A, NCOA3, FRZB, CD36, NRP1, CRYAB, BTG2, CD34, LOXL2, PPP1R14A, CLIC6, LDB2, ENG,
EDNRA, INHBA, CNTN1, HOPX, CCDC80, KDR, WNT5A, COLEC12, AURKB, CLDN5, PTGS2, SOCS2, IGFBP7, PTN, CDH5, CSRP1, PITX2, INMT, SELENOP, MXRA8, GDF15, SFRP2, FOXF2, COL8A1, FSTL1,
TNXB, NFIA, IGFBP4, SOD3, EGR2, GATA2, SERPINB8, SPON2, THBS2, CXCR4, EBF1, ID2, TMEM204, MRTFA, HSPB1, AHNAK, RUNX1, G0S2, PRSS23, ANXA1, DUSP6, IFITM3, SCN7A, HTRA1, GADD45B,
LAMC2, RGS5, GJA1, CXXC1, GPC3, EMCN, TGFB1I1, PCOLCE2, LGALS3, CPED1, ETS1, RHOB, MME, FHL2, RELN, TMEM119, SPON1, FLT1, CLEC14A, IER3, NR4A1, RECK, PDPN, ZBTB16, LIFR,
SMAD6, SERPINE1, HECA, VEGFA, CFD, BMP6, MYH11, ADAM12, ENPEP, PAPPA, LGALS13, EYA4, MOXD1, MEF2C, ENPP2, HSPB8, PLPPR3, IGFBP2, GEM, PRRX1, MLF2, ICAM1, ABI3BP, MECOM, EFNB2,
LOXL1, TPM1, LTBP1, PCDH7, ANXA3, HOXA5, PCDHB16, FBLN2, SMOC2, CA4, MATN2, JUNB, FGL2, CCND2, TIMP1, KRT8, SERPINF1, PRNP, CTSK, NPNT, GREM1, VSIG2, PENK
